microRNA set: interleukin-17-mediated signaling pathway (GO:0097400)
Species: Rattus norvegicus
Database: miEAA, GO Annotations indirect mature

microRNAs (4):
rno-miR-146a-5p, rno-miR-34a-3p, rno-miR-34a-5p, rno-miR-351-3p
